Ameloblast cells, Epithelium
Mus musculus, singleCellBase

Subtypes: Pre-ameloblast cells
Papers: A large pool of actively cycling progenitors orchestrates self-renewal and injury repair of an ectodermal appendage
Tissue: Epithelium

Markers, PMID 31481792 (2):
Ank2, Igfbpl1
